# rect_D

Organism: Caenorhabditis elegans
Source: WormBase anatomy annotations

Rectal epithelial cells, adjacent to intestino-rectal valve, have microvilli

Genes expressed here (16):
- act-5 (Actin): WBPaper00025171 | enriched, WBPaper00061651
- egl-26 (Egg-laying defective protein 26): WBPaper00005103
- elt-3 (Transcription factor elt-3): WBPaper00003515 | enriched, WBPaper00061651; WBPaper00065841
- fax-1 (Nuclear hormone receptor family member fax-1): WBPaper00003941
- grd-1 (Ground-like domain-containing protein): WBPaper00003717
- ipla-1 (Intracellular phospholipase A1): WBPaper00031898 | enriched, WBPaper00061651
- nac-2 (Sodium-dependent high-affinity dicarboxylate transporter 2): WBPaper00006117
- odd-2 (Protein odd-skipped-related 2): enriched, WBPaper00061340; WBPaper00065841
- pdf-1 (Pigment dispersing factor homolog pdf-1): WBPaper00035124
- pdf-2 (Pigment dispersing factor homolog pdf-2): WBPaper00035124
- pezo-1 (Piezo-type mechanosensitive ion channel component 1): WBPaper00062438
- pha-4 (Defective pharyngeal development protein 4): WBPaper00031983 | enriched, WBPaper00061340
- pnc-1 (nicotinamidase): WBPaper00035288
- sem-4 (Spalt-like protein sem-4): WBPaper00004300
- T19D12.4 (VWFA domain-containing protein): enriched, WBPaper00061340; WBPaper00065841
- tbc-3 (Rab-GAP TBC domain-containing protein): WBPaper00031898

Genes expressed here: enriched, WBPaper00061340 (574):
aars-2, abhd-3.1, add-2, ads-1, age-1, agl-1, AH10.2, aip-1, akir-1, aldo-1, algn-8, alh-7, ama-1, aph-1, aprt-1, aptf-1, apy-1, arl-6, arrd-7, atg-5, B0001.4, B0222.10, B0222.15, B0511.11, bam-2,
bar-1, btb-5, C01F6.14, C01G10.9, C01H6.4, C04E7.3, C05D11.13, C06E4.2, C06E7.4, C09E9.1, C09G1.4, C13B4.1, C14A11.6, C14H10.3, C16C10.13, C16C4.17, C17G1.5, C17G10.3, C24B5.4, C24F3.2, C24H11.5, C25H3.17, C26C6.4, C27D6.1, C27F2.7,
C28C12.1, C29F7.3, C30F12.4, C30F8.3, C31H5.5, C32B5.18, C32B5.6, C33D9.10, C33F10.4, C34E7.3, C34F6.10, C37C3.17, C38D4.7, C38D9.8, C43H6.4, C44B7.11, C46H3.2, C47D12.4, C48D5.3, C49F5.6, C50D2.2, C50F2.2, C51E3.10, C53D5.1, C53D6.6,
C56C10.9, caap-1, cah-1, cal-4, casy-1, cbs-2, cdc-25.1, cdh-5, cdh-9, ceeh-2, ceh-48, ceh-89, cest-17, cfim-1, cfim-2, cgt-2, cmtr-1, cnnm-3, col-118, col-34, col-63, col-9, coq-4, cpb-3, cpi-2,
cpn-4, csn-3, csn-5, cth-2, cul-3, cutl-16, cutl-18, cutl-29, cutl-3, cutl-9, cyd-1, cyk-3, cyp-35A2, cysl-1, cyy-1, D2023.4, D2045.5, D2092.10, daf-6, dap-1, dbd-15, dlc-2, dlc-4, dmd-7, dnj-14,
dpf-5, dut-1, EEED8.4, EGAP2.2, egg-3, egg-4, egl-10, eif-3.D, ell-1, emc-5, end-3, enu-3.2, eol-1, epg-3, epic-1, ergi-1, eva-1, exc-12, F01F1.15, F02C12.3, F02H6.2, F07G6.8, F08D12.2, F10E9.11, F12E12.1,
F12E12.12, F13D11.4, F14F7.5, F17A9.4, F17A9.5, F17C11.13, F18E9.1, F18E9.4, F19B6.1, F19G12.9, F21A3.3, F21D9.11, F21H7.5, F22E5.2, F22F1.2, F22G12.4, F25H9.2, F26D11.1, F26D2.13, F26D2.14, F26E4.7, F27D4.7, F28B4.4, F28F8.7, F28F9.2,
F28H6.6, F30A10.15, F30F8.9, F32A11.1, F32D8.7, F33G12.3, F35D2.2, F35G2.1, F36A2.9, F36G3.1, F36H9.7, F37F2.2, F38A1.15, F38B6.6, F40G9.12, F40G9.14, F41C3.7, F43G6.4, F44B9.8, F44E2.4, F44E5.5, F45C12.17, F46C3.6, F46C5.6, F46E10.2,
F46G11.6, F47E1.4, F48C1.6, F49E2.2, F49H12.3, F53B1.8, F54F12.2, F56D5.5, F57F5.3, F58D5.2, F59F5.7, fat-4, fbxa-108, fbxa-51, fbxa-96, fbxb-115, fbxb-117, fbxb-5, fbxb-50, fbxb-51, fbxb-56, fbxb-77, fbxb-78, fbxb-81, fbxb-91,
fbxo-11.2, fic-1, fis-2, fkh-7, flp-10, flp-11, folt-2, frm-4, frm-5.1, gadr-5, gex-5, glb-6, gldi-7, glit-1, gly-20, gon-2, gop-1, gos-28, gpa-15, gpx-7, grl-11, grsp-2, gsr-1, gst-16, gtl-2,
H01M10.2, H03G16.5, H10D18.1, henn-1, herc-1, hhat-1, hhat-2, him-19, his-64, hlh-13, hlh-16, hlh-2, hpo-13, hpo-9, hrde-2, hrpu-1, hsp-16.20, hsp-16.41, hsp-16.48, hsp-4, hst-3.1, htt-1, hum-5, ida-1, idpp-12,
inft-2, ins-30, ints-3, ire-1, irld-55, irx-1, jtr-1, K02E10.6, K03B4.1, K04A8.1, K05B2.4, K06A1.2, K07C5.2, K08E4.3, K09F6.13, K10C8.4, K11C4.2, K11G12.6, K12H6.12, kcc-2, kin-2, kin-32, kpc-1, lab-2, lact-7,
larp-5, lbp-9, lec-2, let-522, let-99, lev-10, lntl-1, lon-1, lpr-1, lsd-1, lsm-1, M03F4.6, M04C9.3, M106.3, M176.5, M7.12, M88.3, magi-1, magu-2, mam-5, mans-2, marc-4, marc-5, max-1, mcm-4,
meic-1, mel-32, memo-1, metl-9, mig-22, mlh-1, mlt-8, mnr-1, mom-2, morc-1, mtm-6, mtp-18, ndx-3, nepr-1, nfya-2, nhr-123, nhr-162, nhr-35, nhr-71, nhr-86, nhr-91, nlp-24, nlp-3, nlp-48, nlp-58,
nlp-67, nmgp-1, nphp-2, npp-11, npp-23, npr-31, nspb-11, nssp-89, nsy-4, nth-1, ntl-2.2, nurf-1, pal-1, pals-19, paqr-3, pas-3, pas-4, pbs-7, pde-12, pdi-3, peb-1, pgal-1, pho-13, picd-1, pmpl-1,
polh-1, pqn-21, pqn-51, pqn-89, prmt-7, ptd-2, ptl-1, ptr-10, ptr-11, pycr-4, R03G5.6, R05C11.4, R05D3.9, R06B10.2, R107.5, R13H4.2, R186.8, rabr-1, ras-1, rpc-25, samt-1, sas-4, sax-1, scly-1, scrm-1,
sds-22, sdz-24, sdz-28, sec-20, sec-23, sedl-1, sel-8, serr-1, set-15, sipa-1, sir-2.2, sir-2.4, skr-14, skr-8, slc-17.1, slrp-1, smg-9, smp-1, sng-1, snrp-27, sod-5, sox-2, spd-3, spe-4, spe-6,
spia-1, sptf-2, sra-35, src-2, sre-53, srh-127, srp-6, svop-1, sym-2, T01C4.8, T01C8.2, T01H3.2, T02H6.9, T03F1.11, T04C4.3, T04D3.1, T04F8.9, T05A12.3, T05E12.9, T05H10.1, T08B1.4, T08B2.4, T09B9.5, T10D4.6, T10E9.8,
T10F2.2, T12C9.7, T12G3.4, T19B10.5, T19C3.2, T19D12.6, T20G5.8, T22A3.12, T22C1.11, T24A6.1, T25B9.3, T26E4.9, T28C6.3, T28D9.4, taf-10, taf-7.1, tag-275, tag-322, tbx-43, tfbm-1, timm-23, tlp-1, trpa-2, tsp-10, tsp-9,
ttr-22, ttr-3, twk-23, ufm-1, ugt-66, ula-1, unc-10, unc-132, unc-44, unc-47, unc-79, vab-1, vab-23, vav-1, ver-4, vet-6, vha-18, vha-19, vps-36, vps-50, W01A8.2, W03F9.11, W04A8.6, W06A11.1, W06A11.4,
W06E11.1, W06F12.3, W08A12.3, W09G3.1, W09G3.8, wdfy-3, wip-1, wrm-1, xpf-1, Y106G6D.8, Y116A8B.1, Y116A8C.25, Y14H12B.1, Y14H12B.2, Y17D7C.6, Y18H1A.2, Y25C1A.6, Y32B12B.4, Y32G9B.1, Y37A1A.4, Y37E11B.7, Y39A3B.1, Y39E4B.5, Y40B10A.9, Y41D4A.6,
Y41E3.7, Y43F8B.2, Y47D3A.32, Y48A5A.3, Y48E1C.2, Y49A3A.3, Y52B11A.12, Y53C10A.6, Y53C12A.3, Y53F4B.27, Y53H1A.2, Y54E2A.4, Y55D5A.1, Y55F3AM.13, Y57A10A.8, Y57A10C.9, Y57G11C.52, Y59C2A.2, Y60A3A.19, Y62E10A.19, Y97E10AR.6, Y9C9A.13, ZC250.2, ZC328.3, ZC404.2,
ZC412.10, zfh-2, zfp-3, zipt-1, ZK1010.8, ZK1067.3, ZK1240.2, ZK154.5, ZK154.6, ZK177.1, ZK380.5, ZK402.3, ZK430.5, ZK512.4, ZK546.5, ZK632.2, ZK673.4, ZK816.1, ZK899.1, ZK899.2, ZK973.1, znf-474, ztf-15, ztf-30

Genes expressed here: enriched, WBPaper00061340; WBPaper00061651; WBPaper00065841 (7):
C33H5.13 F14B8.6 F22H10.3 F54D1.6 ifa-4 tsp-2 Y75B12B.3

Genes expressed here: enriched, WBPaper00061340; WBPaper00061651 (8):
nrfl-1, Y55F3AM.11, F14B8.5, C32F10.4, C50B8.5, dve-1, C50B8.4, lec-1

Genes expressed here: enriched, WBPaper00061651; WBPaper00065841 (61):
nspb-5 F53A9.6 clc-1 ZK795.6 F46G10.1 F35E12.6 fbxa-105 tsp-1 pcp-4 C16B8.3 fbxa-14 F53B2.8 asp-8 F53A9.7 paic-1 F53A9.8 txt-9 fbxa-91 cpi-1 M02H5.8 F14D2.19 lec-9 F56B6.6 F35E12.10 rcs-1
K08D8.12 valv-1 ZC239.4 C45G9.6 Y51H4A.8 lec-11 C08F11.13 Y46H3A.4 H20E11.1 F09C8.1 faah-1 nspb-1 gpa-17 F13B6.2 T25D10.1 gst-22 C49A9.6 lec-10 C49A9.9 clec-233 lec-8 ifc-2 F33D11.16 C07E3.3 cpr-3
lec-6 clc-20 F08G2.5 cld-9 F39E9.1 K08D8.6 F13B6.3 T07D3.4 W04B5.3 abt-4 itx-1

Genes expressed here: enriched, WBPaper00061651 (88):
- act-1 (Actin-1)
- act-2 (Actin-2)
- aex-5 (Endoprotease aex-5)
- asp-4 (Aspartic protease 4)
- B0205.13 (NADH dehydrogenase)
- C02D5.4 (Glutathione S-transferase omega)
- C04C3.9 (uncharacterized protein)
- C15H9.11 (UPAR/Ly6 domain-containing protein)
- C25E10.8 (TIL domain-containing protein)
- C34D4.4 (putative Golgi apparatus membrane protein-like protein C34D4.4)
- C35B1.5 (Thioredoxin domain-containing protein)
- C49A9.5 (DUF272 domain-containing protein)
- C54F6.20 (uncharacterized protein)
- cal-5 (EF-hand domain-containing protein)
- cdf-1 (Cation diffusion facilitator family protein 1;Zinc transporter 1)
- cyn-5 (Peptidyl-prolyl cis-trans isomerase 5)
- cyp-33C8 (CYtochrome P450 family)
- dhs-22 (DeHydrogenases, Short chain)
- did-2 (Charged multivesicular body protein 1b)
- dlc-1 (Dynein light chain 1, cytoplasmic)
- dpy-11 (Thioredoxin-related transmembrane protein 1)
- elo-1 (Long chain fatty acid elongase 1)
- erm-1 (Moesin/ezrin/radixin homolog 1)
- F01G10.6 (UPAR/Ly6 domain-containing protein)
- F07C3.9 (T2SSF domain-containing protein)
- F08B12.4 (uncharacterized protein)
- F10A3.17 (DUF38 domain-containing protein)
- F22F4.9 (CC domain-containing protein)
- F23A7.8 (Ovule protein)
- F23H12.3 (IncG)
- F37C4.5 (Protein F37C4.5)
- F56C3.8 (uncharacterized protein)
- fath-1 (Fatty acid 2-hydroxylase)
- fbxa-29 (F-box domain-containing protein)
- fbxa-77 (F-box domain-containing protein)
- fip-3 (Fungus-induced protein 3)
- fkb-1 (peptidylprolyl isomerase)
- fos-1 (Transcription factor fos-1)
- galt-1 (Beta-1,4-galactosyltransferase galt-1)
- gst-20 (glutathione transferase)
- gst-7 (putative glutathione S-transferase 7)
- hic-1 (Lens fiber membrane intrinsic protein)
- hsp-25 (SHSP domain-containing protein)
- hsp-3 (Heat shock 70 kDa protein C)
- idh-1 (Isocitrate dehydrogenase)
- ifb-1 (Intermediate filament protein ifb-1)
- inx-20 (Innexin)
- K08F8.7 (MARVEL domain-containing protein)
- lbp-6 (Fatty acid-binding protein homolog 6)
- lec-12 (Galectin;Galectin domain-containing protein)
- lec-3 (32 kDa beta-galactoside-binding lectin lec-3;Galectin;gaLECtin)
- lec-4 (Galectin)
- lron-7 (LRRCT domain-containing protein)
- mlc-4 (Myosin regulatory light chain)
- mlc-7 (EF-hand domain-containing protein)
- nex-3 (Annexin)
- obr-1 (Oxysterol-binding protein)
- pugs-6 (BPTI/Kunitz inhibitor domain-containing protein)
- R10H1.1 (uncharacterized protein)
- rab-11.1 (Ras-related protein rab-11.1)
- ral-1 (small monomeric GTPase)
- rmd-2 (TPR_REGION domain-containing protein)
- seu-1 (Protein seu-1)
- skr-3 (Skp1-related protein)
- slc-30A9 (Proton-coupled zinc antiporter SLC30A9, mitochondrial)
- T02C5.1 (TNFR-Cys domain-containing protein)
- T04B8.5 (Solute carrier family 12 member 9)
- T23F2.3 (UPF0057 membrane protein T23F2.3)
- tank-1 (Poly)
- tap-1 (TGF-beta-activated kinase 1 and MAP3K7-binding protein 1)
- tat-5 (Phospholipid-transporting ATPase;putative phospholipid-transporting ATPase tat-5)
- ttr-23 (TransThyretin-Related family domain)
- unc-94 (Tropomodulin)
- vab-10 (Calponin-homology (CH) domain-containing protein;GAR domain-containing protein;Microtubule-actin cross-linking factor 1;Nesprin-1;Spectrin beta chain)
- vamp-8 (V-SNARE coiled-coil homology domain-containing protein)
- vgln-1 (K Homology domain-containing protein)
- vps-20 (Charged multivesicular body protein 6)
- vps-24 (Charged multivesicular body protein 3)
- vps-32.1 (Charged multivesicular body protein 4b)
- Y119D3B.21 (Protein KRI1 homolog)
- Y37D8A.16 (MARVEL domain-containing protein)
- Y39B6A.5 (Transcriptional regulator;uncharacterized protein)
- Y69H2.3 (Follistatin-like domain-containing protein;TIL domain-containing protein)
- yop-1 (Receptor expression-enhancing protein)
- ZC250.4 (uncharacterized protein)
- ZC53.22 (uncharacterized protein)
- ZK1055.7 (Protein F37C4.5)
- ZK836.3 (uncharacterized protein)

Genes expressed here: enriched, WBPaper00065841 (129):
- K11H12.4 (CUB_2 domain-containing protein)
- drr-1 (MARVEL domain-containing protein)
- Y17G7B.8 (F-box domain-containing protein)
- F11C7.6 (UPF0506 domain-containing protein;Venom protein)
- F53A9.9 (uncharacterized protein)
- hpo-6 (CUB_2 domain-containing protein)
- Y51H4A.25 (EGF-like domain-containing protein)
- cdd-1 (Cytidine deaminase)
- K04G11.3 (RSD-2 N-terminal domain-containing protein)
- nspg-1 (DUF19 domain-containing protein)
- F55B11.4 (UPAR/Ly6 domain-containing protein)
- cyp-25A2 (Cytochrome P450)
- R02D5.3 (Ground-like domain-containing protein)
- ZK1055.6 (DUF4139 domain-containing protein;Protein F37C4.5;Transposase)
- B0024.4 (CUB_2 domain-containing protein)
- pin-2 (LIM domain-containing protein pin-2)
- fat-6 (Delta(9)-fatty-acid desaturase fat-6)
- C16D9.4 (Alpha-1,6-mannosyl-glycoprotein 2-beta-N-acetylglucosaminyltransferase)
- Y71H2AM.12 (Ras-related protein Rab-18)
- H28G03.5 (pseudo)
- linc-64 (ncRNA)
- fbxa-60 (F-box domain-containing protein)
- kola-1 (VWFA domain-containing protein)
- fbxa-59 (F-box domain-containing protein)
- B0280.6 (pseudo)
- C50B8.6 (uncharacterized protein)
- F53A9.1 (Spore coat protein)
- T19D12.2 (VWFA domain-containing protein)
- Y38H6C.24 (Transposase)
- Y51H4A.24 (EGF-like domain-containing protein)
- C08E8.4 (NADAR domain-containing protein)
- F46G10.4 (Fungal lipase-type domain-containing protein)
- Y71G12B.2 (DUF38 domain-containing protein)
- Y41D4B.18 (pseudo)
- Y18H1A.11 (choline-phosphate cytidylyltransferase)
- nspg-7.1 (DUF19 domain-containing protein)
- plc-2 (Phosphoinositide phospholipase C)
- C39H7.4 (MARVEL domain-containing protein)
- F35E12.9 (CUB-like domain-containing protein;CUB_2 domain-containing protein)
- dhs-20 (Retinol dehydrogenase 7)
- ZK353.2 (uncharacterized protein)
- nspg-14 (DUF19 domain-containing protein)
- M28.8 (Protein tweety homolog)
- Y113G7B.14 (pseudo)
- gtnt-10 (Glycosyltransferase family 92 protein)
- Y17G7B.23 (Activin_recp domain-containing protein;DUF281 domain-containing protein)
- C12D12.1 (IgGFc_binding domain-containing protein)
- srv-1 (Serpentine receptor class V-1)
- F13H8.3 (Inosine/uridine-preferring nucleoside hydrolase domain-containing protein)
- asp-3 (Aspartic protease 3)
- C32H11.3 (CUB-like domain-containing protein)
- C07A4.3 (SCP domain-containing protein)
- C52B11.5 (NF-kappa-B inhibitor-interacting Ras-like protein 1)
- Y57E12AL.3 (pseudo)
- F22H10.2 (VrrB protein)
- grl-12 (Ground-like domain-containing protein)
- F10C2.3 (Sulfatase domain-containing protein)
- nspg-9 (DUF19 domain-containing protein;uncharacterized protein)
- C25F9.11 (PH domain-containing protein)
- C54D10.13 (UPAR/Ly6 domain-containing protein)
- gst-23 (Glutathione S-transferase)
- srlf-30 (SXP/RAL-2 family protein Ani s 5-like cation-binding domain-containing protein)
- F22E5.1 (DUF1647 domain-containing protein)
- oac-31 (Nose resistant-to-fluoxetine protein N-terminal domain-containing protein)
- otpl-3 (Otopetrin-2)
- Y69A2AL.2 (Phospholipase A2)
- sqst-2 (ZZ-type domain-containing protein)
- ifo-1 (Intermediate Filament Organize)
- nspg-10 (uncharacterized protein)
- R09H10.3 (putative 5-hydroxyisourate hydrolase R09H10.3)
- tba-7 (Tubulin alpha chain)
- snb-2 (V-SNARE coiled-coil homology domain-containing protein)
- abf-2 (Antibacterial factor-related peptide 2)
- C34H4.1 (Amine oxidase)
- clh-3 (Chloride channel protein;Chloride channel protein clh-3)
- Y22D7AL.15 (LITAF domain-containing protein)
- Y39B6A.1 (Histidine-rich glycoprotein-like)
- T06A1.6 (pseudo)
- Y46C8AM.1 (C-type lectin domain-containing protein)
- C49A9.4 (Cadherin domain-containing protein)
- F13E9.9 (FIP (Fungus-Induced Protein) Related)
- C49G7.7 (Glycosyltransferase family 92 protein)
- igeg-2 (Ig-like domain-containing protein)
- C18H7.11 (CUB_2 domain-containing protein)
- C49C3.9 (CUB_2 domain-containing protein)
- clc-17 (Transmembrane 9 superfamily member)
- H01G02.1 (Apple domain-containing protein)
- W02A2.9 (Plasma membrane proteolipid 3)
- cpt-4 (Choline/carnitine acyltransferase domain-containing protein)
- clc-19 (Transmembrane protein 225)
- hrg-11.3 (C-type LECtin)
- irg-5 (CUB-like domain-containing protein)
- hpo-34 (Protein kinase domain-containing protein;ZM domain-containing protein)
- Y46D2A.2 (CUB_2 domain-containing protein)
- nas-5 (Zinc metalloproteinase nas-5)
- lys-3 (Lysozyme-like protein 3)
- cest-4 (Carboxylesterase type B domain-containing protein)
- hum-8 (Myosin motor domain-containing protein)
- lec-7 (putative galaptin lec-7)
- fbxa-5 (F-box domain-containing protein)
- fbxa-31 (F-box domain-containing protein)
- linc-40 (ncRNA)
- C18E9.9 (MARVEL domain-containing protein)
- fbxa-80 (F-box domain-containing protein)
- T23F4.2 (uncharacterized protein)
- irg-7 (Protein irg-7)
- zip-12 (BZIP domain-containing protein)
- sgk-1 (Serine/threonine-protein kinase sgk-1)
- nspg-6 (DUF19 domain-containing protein)
- C04C11.1 (SCP domain-containing protein)
- nspe-4 (Nematode Specific Peptide family, group E)
- zip-10 (Transcription factor zip-10)
- kreg-1 (Protein kreg-1)
- K08D8.5 (CUB-like domain-containing protein)
- Y37H2A.14 (uncharacterized protein)
- clec-82 (C-type lectin domain-containing protein)
- F21G4.1 (Solute carrier organic anion transporter family member)
- C50F4.1 (CHK kinase-like domain-containing protein)
- F55C12.19 (Activin_recp domain-containing protein)
- acd-4 (DEgenerin Like)
- best-17 (Bestrophin homolog 17)
- K08D8.4 (CUB domain-containing protein)
- T10B10.8 (Nucleotide-diphospho-sugar transferase)
- F46B3.14 (Follistatin-like domain-containing protein)
- F28A12.10 (Chlorophyll a-b binding protein, chloroplastic)
- F14B6.6 (Hexosyltransferase)
- nspg-13 (DUF19 domain-containing protein)
- dct-17 (CUB-like domain-containing protein)
- ctsa-3.1 (Serine carboxypeptidase ctsa-3.1)

Identifier: WBbt:0004788
Parent terms: is a rectal gland cell
